Delayed vertebral ossification
Homo sapiens, Human Phenotype Ontology gene annotations

A decrease in the amount of mineralized bone in one or more vertebrae compared with that expected for a given developmental age.

Identifier: HP:0031096
Parent terms: is a Abnormally ossified vertebrae

Genes with this phenotype in their diseases (3):
- BMPER (BMP binding endothelial regulator): diaphanospondylodysostosis (OMIM:608022, 3/3)
- COL2A1 (collagen type II alpha 1 chain): Achondrogenesis type 2 (ORPHA:93296, frequent)
- NKX3-2 (NK3 homeobox 2): spondylo-megaepiphyseal-metaphyseal dysplasia (OMIM:613330, 3/3)
